Gene set: Beer/cider intake 100710
Species: Homo sapiens
Database: Enrichr library UK Biobank GWAS v1
Set type: genes mapped to variants associated with a trait
Resource: https://www.ukbiobank.ac.uk/tag/gwas/

Genes (46):
ADCY9 ANKRD28 ARMC2 ASIC2 CACNA1D CARD8 CNTNAP2 CTTNBP2 DCHS2 DIAPH2 DMXL2 FAT3 FBXW8 FCRL5 FGF9 FNIP2 FRK FSCB HNMT INTS12 KCNB2 KDM6A LSP1 LUZP2 MARCHF1
MEX3C MSTN NTRK2 NXPH1 PCDH7 PCLO PDE4B PKN2 PPP1R14C PRR20A PSD3 RAD17 RSPH3 SMARCA1 SOX4 SPATS2 ST3GAL5 SUCLG1 TM2D3 TMEM244 WDR72
